# double-stranded RNA adenosine deaminase activity

Organism: Xenopus tropicalis
Source: Gene Ontology annotations
Aspect: molecular function
Evidence codes: IBA biological aspect of ancestor; IEA electronic annotation

Catalysis of the reaction: adenosine + H2O = inosine + NH4+, in a double-stranded RNA molecule.

Genes annotated directly (2):
- adar (adenosine deaminase, RNA-specific): enables, IEA; IBA
- zbp1 (Z-DNA binding protein 1): enables, IEA

Genes annotated directly: enables, IBA (5):
adarb1, adad1, adad2, adarb2, sco2

Identifier: GO:0003726
Parent terms: is a deaminase activity
